GO term: box H/ACA sno(s)RNA 3'-end processing
Species: Dictyostelium discoideum
Database: Gene Ontology annotations
Description: Any process involved in forming the mature 3' end of a box H/ACA RNA molecule.
Identifier: GO:0000495
Synonyms: box H/ACA RNA 3' end processing
Parent terms: is a sno(s)RNA 3'-end processing; is a box H/ACA sno(s)RNA processing
Aspect: biological process
Evidence codes: IBA biological aspect of ancestor

Genes annotated directly (1):
- nola4 (DKCLD domain-containing protein): involved in, IBA
